microRNA set: AGCAGAG
Species: Gallus gallus
Database: miEAA, miRBase Seed family mature

microRNAs (1):
gga-miR-1768
